# ZNF530 (zinc finger protein 530)

Organism: Homo sapiens
Source: TransmiR v3, ChIP-seq

Level 1: binding at a predicted promoter (5):
hsa-mir-4742, hsa-mir-7-3, hsa-mir-4793, hsa-mir-4485, hsa-mir-12136

Level 2: binding at a promoter supported by high-throughput data (1):
- hsa-mir-4655
